negative regulation of myotube differentiation (GO:0010832)
Homo sapiens, miEAA, GO Annotations mature

microRNAs (1):
hsa-miR-200b-3p
